GO term: peptidyl-serine dephosphorylation
Species: Homo sapiens
Database: Gene Ontology annotations
Description: The removal of phosphoric residues from peptidyl-O-phospho-L-serine to form peptidyl-serine.
Identifier: GO:0070262
Parent terms: is a protein dephosphorylation
Aspect: biological process
Evidence codes: IDA direct assay; ISS sequence or structural similarity

Genes annotated directly (2):
- DUSP1 (dual specificity phosphatase 1): involved in, ISS
- PPP5C (protein phosphatase 5 catalytic subunit): involved in, IDA PMID:30699359
